Phenotype: Proximal symphalangism
Organism: Homo sapiens
Source: Human Phenotype Ontology gene annotations
Identifier: HP:0100264
Synonyms: Cushing's symphalangism
Parent terms: is a Synostosis involving digits
Child terms with annotated genes: Proximal finger symphalangism (6); Proximal toe symphalangism (1)

Genes with this phenotype in their diseases (2):
- GDF5 (growth differentiation factor 5): Proximal symphalangism (ORPHA:3250, very frequent); multiple synostoses syndrome 2 (OMIM:610017)
- NOG (noggin): Proximal symphalangism (ORPHA:3250, very frequent)

Further genes annotated to more specific terms (4):
- BHLHA9 (basic helix-loop-helix family member a9)
- CHSY1 (chondroitin sulfate synthase 1)
- PTDSS1 (phosphatidylserine synthase 1)
- ROR2 (ROR family WNT receptor 2)
